ZNF417 (zinc finger protein 417)
Homo sapiens, ChEA3 tissue library, heart

Content: genes co-expressed with the factor in samples of this tissue

Co-expressed genes (300):
ZNF567, TUBAP2, UTP23, C17orf75, PRSS27, GNL3LP1, CEP126, MTND5P29, CXorf38, MNDA, ABCB10, SPACA6, ZNF891, TGS1, STEEP1, RHBDD1, EXD3, RRP1, WDR83, MTND5P11, IFT81, PLEKHM3, LRRC37A3, MEMO1, EPOR,
ADNP2, WDR54, NAMPTP1, RAC3, COL9A1, ZNF282, RAB11FIP4, NRF1, HACD2, UBXN11, TUBG1, WDR7, NBPF9, ZNF160, PTPN11, PLEKHG3, EIF4G3, FERMT3, PCLAF, ASPA, PSMC2, RNF14, SNAP23, KCNJ5, FZR1,
PLEK, TMT1A, SELENBP1, SH3BP5, PCSK6, BNIP2, PSMD11, KIFAP3, PBRM1, JAM2, HBG1, PTPRC, KIF2A, ZKSCAN1, ELAVL1, RBM39, P2RY1, SMAD4, PCNP, SRSF8, LRIG2, IRS2, CHD1, PPM1G, KCTD20,
DSE, RALGAPB, ACOT11, GADD45A, SAFB, CKAP2, MAP3K7CL, BIRC5, LETMD1, PRKAA1, SLC35E1, DOCK8, DAPK1, NXN, ISCU, LRBA, DMTN, DHFR, JCAD, NPM1P25, ZC3HAV1, KARS1, RC3H2, PPBP, ZEB2,
PAQR5, MYBBP1A, SLC25A37, CMPK1, GSE1, KIFC3, PPP1R9B, UBAP2L, MTCO3P12, AFG3L2, MGA, GFI1B, L2HGDH, MYLK, PIK3C2A, LITAF, USP47, FBXL5, PSMB1, EDF1, WLS, DNMT1, NPEPPS, RNF213, AAK1,
TLN1, CRTAP, RBM5, PTEN, ATP6V0E1, ZC3H11A, FRK, TGFB1, PAPOLA, ABL2, ILF3, CTNNAL1, H2BC18, TXLNA, AFG2A, B4GALT1, C3orf62, KLLN, GLRX5, NHERF1, LASP1, MAPK9, ZNF75A, IGF2R, SEPTIN2,
DYNC1H1, RPL19, MMRN1, MTPN, BLTP3A, SCAND3, ADCY9, CCAR1, F13A1, ABCC3, EFCAB3, CTD-2560C21.1, CLU, CTB-20D2.1, RP11-226E21.4, ZNF490, TULP4, RPL23AP36, ANXA11, PSMA2P1, RP11-646I6.3, PFN1P2, AP000769.1, MTRNR2L6, DYNAP,
NRGN, PHB1P12, RPL23AP23, TPH2, KIAA2012, RP11-9J18.1, UBE2Q2P2, IGFL4, RPL21P65, RPS7P15, HYDIN, STXBP4, KRT18P31, KIF27, ARF1P2, RP11-430H12.2, RP11-153M7.3, ANKRD36C, SULT1C5P, HNRNPA1P76, SIGLEC8, OR5AK1P, ZNF829, DNAI4, PUS7L,
SMG1P6, CATSPERB, RP11-453N18.1, SMG1P1, CCDC148, RDH16, ALG10, SYT16, RABGGTB, HLA-L, RP11-576N17.2, RP11-360D2.1, GTF2IP7, HSD17B2, SPECC1L-ADORA2A, ZNF805, TIMM9P1, CCDC150P1, USH2A, CCDC171, KCNB1, ZNF519, RP11-62H7.3, PRR4, LRRC37A15P,
BMS1P1, ZNF154, ADAM20, RP11-252A24.2, ZNF442, SLC35F4, RPSAP36, TPRXL, PARGP1, KCNJ13, RP11-1023L17.1, ZNF518A, CTC-527H23.1, NUGGC, CECR7, NPM1P29, RP11-98J23.2, AC097523.3, RPSAP65, CSPG4P11, RP5-849H19.2, GUSBP9, RP11-308D16.2, ZNF718, RP11-481A20.10,
OR1P1, CAPS2, RP11-513O17.1, SSTR2, RPL23AP32, KIF6, TEX35, PHB1P13, BMS1P17, KRT18P61, PCBP2, CTD-2666L21.2, SUZ12P1, PROX2, RPL31P58, RP11-18B3.2, CDC14A, CDC42EP3P1, RP11-337A23.5, RP11-641C17.3, NPM1P26, AP000350.6, TUBAP4, RPL18P10, RPL30P2,
AC156455.2, CC2D2B, ZNF845, TAC4, CPN2, ZNF273, OR4A42P, RBMY2AP, POLR1HASP, ITPRID1, TP53TG3GP, RP11-119H12.1, CYP2C9, ZNF736, FDPSP3, FTH1P24, OR4C9P, CREB1, R3HDML, ALOX12P2, ANKRD20A3P, HMGN2P35, AP004290.1, SNX18P3, CASP8AP2
